phospholipid dephosphorylation
Arabidopsis thaliana, Gene Ontology annotations

The process of removing one or more phosphate groups from a phosphorylated lipid, any member of a group of substances soluble in lipid solvents but only sparingly soluble in aqueous solvents.

Identifier: GO:0046839
Parent terms: is a dephosphorylation; is a lipid modification
Child terms with annotated genes: phosphatidylinositol dephosphorylation (30)
Aspect: biological process
Evidence codes: IBA biological aspect of ancestor; IDA direct assay

Genes annotated directly (1):
- AT3G58830 (haloacid dehalogenase (HAD) superfamily protein): involved in, IDA PMID:27541283

Genes annotated directly: involved in, IBA (6):
PAP1, LPP3, SPP1, LPPbeta, LPP2, LPP4

Further genes annotated to more specific terms (30):
- MTM1
- IP5PII (myo-inositol polyphosphate 5-phosphatase 2)
- AT1G17340 (Phosphoinositide phosphatase family protein)
- FRA3 (Endonuclease/exonuclease/phosphatase family protein)
- RHD4 (Phosphoinositide phosphatase family protein)
- MTM2 (Myotubularin-like phosphatases II superfamily)
- IMPL1 (myo-inositol monophosphatase like 1)
- PEN2
- AT5G20840 (Phosphoinositide phosphatase family protein)
- 5PTASE11 (inositol polyphosphate 5-phosphatase 11)
- ATSAC1B (Phosphoinositide phosphatase family protein)
- PTEN1 (Calcium/lipid-binding (CaLB) phosphatase)
- AT1G71710 (DNAse I-like superfamily protein)
- AT3G14205 (Phosphoinositide phosphatase family protein)
- VTC4 (Inositol monophosphatase family protein)
- AT5G04980 (DNAse I-like superfamily protein)
- AT2G01900 (DNAse I-like superfamily protein)
- ATSAC1 (Phosphoinositide phosphatase family protein)
- AT3G43220 (Phosphoinositide phosphatase family protein)
- 5PTase14 (endonuclease/exonuclease/phosphatase family protein)
- IP5PI (inositol polyphosphate 5-phosphatase I)
- SAC8 (SAC domain-containing protein 8)
- CVP2 (DNAse I-like superfamily protein)
- 5PTase12 (Endonuclease/exonuclease/phosphatase family protein)
- 5PTASE13 (Endonuclease/exonuclease/phosphatase family protein)
- CVL1 (CVP2 like 1)
- AT2G37440 (DNAse I-like superfamily protein)
- HL (HAL2-like protein)
- BST1 (DNAse I-like superfamily protein)
- AT3G63240 (DNAse I-like superfamily protein)
